Gene set: 16151515-TableS6
Species: Homo sapiens
Database: Harmonizome dataset GeneSigDB Published Gene Signatures
Study: PMID:16151515
Link: http://genesigdb.org/genesigdb/signaturedetail.jsp?signatureId=16151515-TableS6
Set type: PubMedID
Association: gene-PubMedID associations by PubMedID of publication reporting gene signature
Measurement: association by data aggregation

Genes (65):
- ANGPT1 (angiopoietin 1)
- ANXA5 (annexin A5)
- APOE (apolipoprotein E)
- ARHGAP29 (Rho GTPase activating protein 29)
- BGN (biglycan)
- CBR3 (carbonyl reductase 3)
- CCNB1 (cyclin B1)
- CD9 (CD9 molecule)
- CDKN1C (cyclin dependent kinase inhibitor 1C)
- CENPL (centromere protein L)
- CLEC4E (C-type lectin domain family 4 member E)
- CTTN (cortactin)
- DACH1 (dachshund family transcription factor 1)
- DDI2 (DDI proteasomal shuttling factor 2)
- DEF8 (differentially expressed in FDCP 8 homolog)
- EHD3 (EH domain containing 3)
- ERI2 (ERI1 exoribonuclease family member 2)
- ESAM (endothelial cell adhesion molecule)
- FAHD2A (fumarylacetoacetate hydrolase domain containing 2A)
- FGD5 (FYVE, RhoGEF and PH domain containing 5)
- FHL1 (four and a half LIM domains 1)
- FNBP1L (formin binding protein 1 like)
- FOXN3 (forkhead box N3)
- GJA1 (gap junction protein alpha 1)
- GJB5 (gap junction protein beta 5)
- GRB10 (growth factor receptor bound protein 10)
- HBG2 (hemoglobin subunit gamma 2)
- HTRA2 (HtrA serine peptidase 2)
- ITGA6 (integrin subunit alpha 6)
- ITM2A (integral membrane protein 2A)
- KIF22 (kinesin family member 22)
- KNSTRN (kinetochore localized astrin (SPAG5) binding protein)
- MAD2L1 (mitotic arrest deficient 2 like 1)
- MECOM (MDS1 and EVI1 complex locus)
- MLLT3 (MLLT3 super elongation complex subunit)
- NCEH1 (neutral cholesterol ester hydrolase 1)
- NDN (necdin, MAGE family member)
- NUF2 (NUF2 component of NDC80 kinetochore complex)
- NUSAP1 (nucleolar and spindle associated protein 1)
- PBX1 (PBX homeobox 1)
- PCDH7 (protocadherin 7)
- PDGFD (platelet derived growth factor D)
- PDZK1IP1 (PDZK1 interacting protein 1)
- PITHD1 (PITH domain containing 1)
- PPIC (peptidylprolyl isomerase C)
- PROCR (protein C receptor)
- PTGR1 (prostaglandin reductase 1)
- PTGS1 (prostaglandin-endoperoxide synthase 1)
- PYGL (glycogen phosphorylase L)
- RAB27B (RAB27B, member RAS oncogene family)
- RAB38 (RAB38, member RAS oncogene family)
- SDC2 (syndecan 2)
- SGCE (sarcoglycan epsilon)
- SIAH2 (siah E3 ubiquitin protein ligase 2)
- TEK (TEK receptor tyrosine kinase)
- TGM2 (transglutaminase 2)
- THY1 (Thy-1 cell surface antigen)
- TJP1 (tight junction protein 1)
- TRIQK (triple QxxK/R motif containing)
- TTK (TTK protein kinase)
- TUBB3 (tubulin beta 3 class III)
- USP39 (ubiquitin specific peptidase 39)
- VAMP5 (vesicle associated membrane protein 5)
- VWF (von Willebrand factor)
- YWHAE (tyrosine 3-monooxygenase/tryptophan 5-monooxygenase activation protein epsilon)
